Organism: Mus musculus
Source: Alliance of Genome Resources disease annotations
Evidence codes: IEA electronic annotation

Associated genes (1):
- Timmdc1 (translocase of inner mitochondrial membrane domain containing 1): implicated via orthology, IEA based on TIMMDC1 (Hsa)

Disease: nuclear type mitochondrial complex I deficiency 31
A nuclear type mitochondrial complex I deficiency that has material basis in homozygous or compound heterozygous mutation in the TIMMDC1 gene on chromosome 3q13.33.
Identifier: DOID:0112071
Synonyms: MC1DN31; TIMMDC1-RELATED CONDITION
Parent terms: is a autosomal recessive disease; is a nuclear type mitochondrial complex I deficiency
